endonucleolytic cleavage in 5'-ETS of tricistronic rRNA transcript (SSU-rRNA, 5.8S rRNA, LSU-rRNA)
Sus scrofa, Gene Ontology annotations

Endonucleolytic cleavage within the 5'-External Transcribed Spacer (ETS) of a tricistronic rRNA transcript that contains the Small Subunit (SSU) rRNA, the 5.8S rRNA, and the Large Subunit (LSU) rRNA in that order from 5' to 3' along the primary transcript. Endonucleolytic cleavage within the 5'-ETS of the pre-RNA is conserved as one of the early steps of rRNA processing in all eukaryotes, but the specific position of cleavage is variable.

Identifier: GO:0000480
Parent terms: is a endonucleolytic cleavage of tricistronic rRNA transcript (SSU-rRNA, 5.8S rRNA, LSU-rRNA); part of maturation of SSU-rRNA from tricistronic rRNA transcript (SSU-rRNA, 5.8S rRNA, LSU-rRNA)
Aspect: biological process
Evidence codes: IBA biological aspect of ancestor

Genes annotated directly: involved in, IBA (7):
- ABT1 (activator of basal transcription 1)
- NOP9 (NOP9 nucleolar protein)
- PDCD11 (programmed cell death 11)
- TBL3 (transducin beta like 3)
- UTP18 (UTP18 small subunit processome component)
- UTP20 (UTP20 small subunit processome component)
- UTP23 (UTP23 small subunit processome component)
